Set: RPN8
Organism: Saccharomyces cerevisiae
Source: YeastEnrichr library PPI Hubs BioGRID 2018
Set type: interaction partners of the named gene

Genes (76):
ACC1, ARP2, BFR1, BRE5, CIA1, CSE4, CUE5, CUZ1, DHH1, ECM29, ESC1, FPR2, GTR1, HRT1, HSM3, HSP42, HYP2, INO80, LSM8, MLH2, MLP2, MMS22, MOT2, MSK1, NAB2,
NAS6, NAT1, NPT1, PRE1, PRE10, PRE2, PRE4, PRE5, PRE6, PRE8, PRE9, PUP1, PUP2, RAD23, RAD3, RAD50, RCK1, RCK2, RPC82, RPN1, RPN10, RPN11, RPN12, RPN13, RPN14,
RPN2, RPN3, RPN5, RPN6, RPN7, RPN8, RPN9, RPT1, RPT2, RPT3, RPT4, RPT5, RPT6, SBP1, SEC18, SEM1, SPS1, SPT10, SPT21, SQT1, SSB2, TEF1, TOM1, UBC, UBP6,
URA7
